# TSSK1B (testis specific serine kinase 1B)

Organism: Homo sapiens
Source: KEA3, PhosphoNetworks.rawKSI library
Content: substrates found on protein microarrays (PhosphoNetworks)

Substrates (38):
ASPSCR1, BFAR, CDK2, CPSF3, CSAG2, CSRP3, CSTF2T, DCP1A, EXOSC7, EZH1, GADD45A, HES1, L3MBTL3, LINC00471, MAGEB6, MAPK7, MED28, MRPL10, MTA1, MYRF, NEUROD1, NUP133, OTUD7B, PHF1, PMF1,
POLH, PRIM2, PTBP1, RAD23B, RAD51, RAD51D, SOX10, SRSF10, SRSF4, STK16, TSPYL4, VAMP3, ZBTB40
